nephronophthisis 16
Mus musculus, Alliance of Genome Resources disease annotations

A nephronophthisis that has material basis in homozygous mutation in the ANKS6 gene on chromosome 9q22.

Identifier: DOID:0111124
Synonyms: ANKS6-RELATED CONDITION; NPHP16
Parent terms: is a nephronophthisis
Evidence codes: IEA electronic annotation

Associated genes (1):
- Anks6 (ankyrin repeat and sterile alpha motif domain containing 6): implicated via orthology, IEA based on ANKS6 (Hsa)
